Organism: Homo sapiens
Source: Harmonizome dataset Pathway Commons Protein-Protein Interactions
Set type: interacting protein
Association: protein-protein associations from low-throughput or high-throughput protein-protein interaction data
Measurement: association by data aggregation

Genes (19):
SUGT1 RAD23B SEPHS1 AHCYL1 TMOD3 RPAP1 SEC24C BAG3 RCN1 PCBP1 UBC SUMO1 SLU7 UBD NUDCD2 IGBP1 PSMA1 GINS4 ELAVL1

Set: PPIL3
peptidylprolyl isomerase (cyclophilin)-like 3. This gene encodes a member of the cyclophilin family. Cyclophilins catalyze the cis-trans isomerization of peptidylprolyl imide bonds in oligopeptides. They have been proposed to act either as catalysts or as molecular chaperones in protein-folding events. Alternative splicing results in multiple transcript variants. [provided by RefSeq, Sep 2008] (NCBI Entrez Gene Database, 53938)
Link: http://www.ncbi.nlm.nih.gov/gene/53938
